Organism: Mus musculus
Source: Mouse Genome Informatics, Mammalian Phenotype annotations of single-gene genotypes

Genes whose perturbation gives this phenotype (26):
- Il21 (interleukin 21): Il21<tm1Lex>/Il21<tm1Lex> PMID:18602282
- Abcc10 (ATP-binding cassette, sub-family C member 10): Abcc10<tm1Eah>/Abcc10<tm1Eah> PMID:21576088
- Icos (inducible T cell co-stimulator): Icos<tm1Mak>/Icos<tm1Mak> PMID:11343123; Icos<tm1.1Wks>/Icos<tm1.1Wks> PMID:19915142
- Ikzf1 (IKAROS family zinc finger 1): Ikzf1<tm1Kast>/Ikzf1<tm1Kast> PMID:11870616
- Cr2 (complement receptor 2): Cr2<tm1Crr>/Cr2<tm1Crr> PMID:10779753; Cr2<tm1Tft>/Cr2<tm1Tft> PMID:12479818
- Galnt1 (polypeptide N-acetylgalactosaminyltransferase 1): Galnt1<tm1.1Jxm>/Galnt1<tm1.1Jxm> PMID:17923703
- Mir155 (microRNA 155): Mir155<tm1Rsky>/Mir155<tm1Rsky> PMID:17463289
- Asl (argininosuccinate lyase): Asl<tm1Brle>/Asl<tm1Brle> PMID:22081021
- Icosl (icos ligand): Icosl<tm1Mak>/Icosl<tm1Mak> PMID:12833154
- Cd28 (CD28 antigen): Cd28<tm1Mak>/Cd28<tm1Mak> PMID:15024044
- C3 (complement component 3): C3<tm1Crr>/C3<tm1Crr> PMID:8752901
- Bcl6 (B cell leukemia/lymphoma 6): Bcl6<tm1.1Meln>/Bcl6<tm1.1Meln> PMID:23455674
- Cd37 (CD37 antigen): Cd37<tm1Hor>/Cd37<tm1Hor> PMID:10891477
- Btk (Bruton agammaglobulinemia tyrosine kinase): Btk<tm1Wk>/Btk<tm1Wk> PMID:9088978
- Mybl1 (Myb proto-oncogene like 1): Mybl1<tm1Epr>/Mybl1<tm1Epr> PMID:11207276
- C4b (complement C4B): C4b<tm1Crr>/C4b<tm1Crr> PMID:8752901
- Itfg2 (integrin alpha FG-GAP repeat containing 2): Itfg2<Gt(OST215121)Lex>/Itfg2<Gt(OST215121)Lex> PMID:23997217
- Sh2d1a (SH2 domain containing 1A): Sh2d1a<tm1Cpt>/Sh2d1a<tm1Cpt> PMID:15774582
- Rarres1 (retinoic acid receptor responder (tazarotene induced) 1): Rarres1<tm1.2Mhl>/Rarres1<tm1.2Mhl> PMID:35541897
- Vav2 (vav guanine nucleotide exchange factor 2): Vav2<tm1Tnr>/Vav2<tm1Tnr> PMID:11376342
- Trip10 (thyroid hormone receptor interactor 10): Trip10<tm1.1Geha>/Trip10<tm1.1Geha> PMID:20805498
- Rel (Rel proto-oncogene, NFKB subunit): Rel<tm1Brv>/Rel<tm1Brv> PMID:9529314
- Cd40 (CD40 antigen): Cd40<tm1Geha>/Cd40<tm1Geha> PMID:9088978
- Fas (Fas cell surface death receptor): Fas<lpr>/Fas<lpr> PMID:17073941
- Terc (telomerase RNA component): Terc<tm1Rdp>/Terc<tm1Rdp> PMID:10654945
- Tnf (tumor necrosis factor): Tnf<tm2Jods>/Tnf<tm2Jods> PMID:11672536

Phenotype: decreased spleen germinal center number
reduced number of spleen secondary B follicles where rapid B-cell proliferation, somatic hypermutation, and selection for antigen binding occurs
Identifier: MP:0008482
Synonyms: decreased spleen follicle center number; decreased spleen follicle centre number; decreased spleen GC number; decreased spleen germinal centre number; decreased splenic germinal center number; decreased splenic germinal centre number
Parent terms: is a abnormal spleen germinal center morphology
